# intracellular protein localization

Organism: Candida tropicalis MYA-3404
Source: Gene Ontology annotations
Aspect: biological process
Evidence codes: IEA electronic annotation

Any process in which a protein is transported to, or maintained in, a specific location.

Genes annotated directly: acts upstream of or within, IEA (7):
- BCY1 (cAMP-dependent protein kinase regulatory subunit)
- BUD6 (Bud6p)
- CDC10 (septin)
- CDC11 (septin)
- SPA2 (Spa2p)
- URE2 (Ure2p)
- VPS13 (membrane morphogenesis protein)

Further genes annotated to more specific terms (128):
CTRG_02141, TOM7, VPS24, YPT72, CTRG_04809, VPS36, SPO72, SEC8, CTRG_01390, SRP101, CTRG_05453, SEC26, CTRG_05237, CTRG_04960, CTRG_01120, CTRG_06066, CTRG_05081, CTRG_01393, NMD5, APL4, YPT53, SEC4, UBI4, PEP7, SEC18,
ATG9, CTRG_02997, PEP12, CTRG_02889, CTRG_02004, CTRG_05973, SAM51, CTRG_04361, CTRG_04060, VPS4, CHC1, PEX1, CTA1, CTRG_01345, SEC23, CTRG_00357, MAS1, VPS1, PEX7, HSE1, MTR10, SEC61, VTI1, APM4, CTRG_05750,
CTRG_02439, CTRG_00950, TOM22, GSP1, SEC24, CTRG_03467, APS3, CLC1, PEX14, VPS15, VPS11, CTRG_05713, PEX5, CTRG_05689, MTW1, VPS41, YPT1, CTRG_00616, APM1, SSH1, SEC9, VPS2, GDI1, VPS23, CTRG_03680,
TOM20, ARF1, CTRG_04036, VPS21, CUP5, APL2, CTRG_00099, PEX13, TIM17, RET2, CTRG_05804, CTRG_04918, SEC34, CTRG_00146, CRM1, CTRG_00008, GGA2, CTRG_03973, TIM23, MLP1, USO1, CTRG_04738, ARF2, VPS34, SEC27,
CTRG_05659, CTRG_02389, VPS16, CTRG_01189, SAR1, TLG2, CTRG_00002, VPS27, TIM44, YPT52, VPS20, SSO2, CTRG_00479, MAS2, SEC62, YDJ1, KAP120, CTRG_00568, CTRG_04645, ARL1, CTRG_05082, SNF7, PIKA, YPT31, SEC21,
KAR2, RBT5, CTRG_04169

Identifier: GO:0008104
Synonyms: cellular protein localisation; cellular protein localization; protein localisation
Parent terms: is a macromolecule localization
Child terms with annotated genes: intracellular protein transport (89); protein transport (117); protein import into peroxisome matrix, docking (1); protein localization to organelle (28); maintenance of protein location (2); protein insertion into membrane (3); protein localization to membrane (2); protein localization to cell periphery (2)
